PIK3AP1 (Homo sapiens): relations recorded in MSigDB transcription factor motif sets

PIK3AP1 has its expression controlled by MAZ; MYB; REPIN1; RXRB; SPI1; TCF3.